ZNF513 (Homo sapiens): relations recorded in MSigDB transcription factor motif sets

ZNF513 has its expression controlled by AR; E2F1; ELK1; GTF3A; HNF4A; ITGAL; NHLH1; NKX2-1; NR1H3; NR1H4; NR3C1; PAX4; REPIN1; RXRB; SP1; SPZ1; SRF; TAL1; TCF4; VDR; ZNF384.